# XRCC5

Organism: Homo sapiens
Source: miEAA, NPInter mature

microRNAs (69):
hsa-miR-146a-3p hsa-miR-23b-3p hsa-miR-330-3p hsa-miR-3149 hsa-miR-369-3p hsa-miR-4312 hsa-miR-140-3p hsa-miR-211-3p hsa-miR-1298-5p hsa-miR-188-3p hsa-miR-545-3p hsa-miR-130a-3p hsa-miR-542-3p hsa-miR-193a-3p hsa-miR-380-3p hsa-miR-340-3p hsa-miR-1299 hsa-miR-23c hsa-miR-133a-3p hsa-miR-146b-3p hsa-miR-2054 hsa-miR-655-3p hsa-miR-623 hsa-miR-1182 hsa-miR-643
hsa-miR-105-3p hsa-miR-204-3p hsa-miR-4287 hsa-miR-297 hsa-miR-890 hsa-miR-532-3p hsa-miR-100-5p hsa-miR-218-1-3p hsa-miR-518c-3p hsa-miR-345-5p hsa-miR-3173-3p hsa-miR-3115 hsa-miR-1270 hsa-miR-613 hsa-miR-615-3p hsa-miR-204-5p hsa-miR-23a-3p hsa-miR-524-3p hsa-miR-211-5p hsa-miR-6866-3p hsa-miR-30b-3p hsa-miR-125b-2-3p hsa-miR-520d-3p hsa-miR-376a-5p hsa-miR-190a-5p
hsa-miR-136-3p hsa-miR-758-3p hsa-miR-365a-3p hsa-miR-218-2-3p hsa-miR-199a-5p hsa-miR-199b-5p hsa-miR-3140-3p hsa-miR-875-3p hsa-miR-526b-3p hsa-miR-382-3p hsa-miR-367-3p hsa-miR-331-3p hsa-miR-324-3p hsa-miR-133b hsa-miR-567 hsa-miR-365b-3p hsa-miR-130b-3p hsa-miR-26b-3p hsa-miR-3170
